# BCL9

Organism: Homo sapiens
Source: Harmonizome dataset Pathway Commons Protein-Protein Interactions
Set type: interacting protein
Association: protein-protein associations from low-throughput or high-throughput protein-protein interaction data
Measurement: association by data aggregation

B-cell CLL/lymphoma 9. BCL9 is associated with B-cell acute lymphoblastic leukemia. It may be a target of translocation in B-cell malignancies with abnormalities of 1q21. Its function is unknown. The overexpression of BCL9 may be of pathogenic significance in B-cell malignancies. [provided by RefSeq, Jul 2008] (NCBI Entrez Gene Database, 607)

Genes (35):
H2AB1, ELAVL1, H2BC1, H2BC12L, H2BC14, H2BC7, H2BC5, H2BC12, H3-4, H2BC13, H2BC26, H2AC19, H3C2, H2BC3, H3-3A, H2BC9, H2BC11, H2AZ1, H2AC6, PYGO1, H2AC14, H4C6, PYGO2, H2BC15, WWOX,
H2AC4, H2AC7, CDC73, H2BC21, CTNNB1, H2AX, H2AC20, TCF4, H3C15, H2BC17

Link: http://www.ncbi.nlm.nih.gov/gene/607
